GO term: negative regulation of neuron projection regeneration
Species: Homo sapiens
Database: Gene Ontology annotations
Description: Any process that stops, prevents, or reduces the frequency, rate or extent of neuron projection regeneration, the regrowth of neuronal processes such as axons or dendrites following their loss or damage.
Identifier: GO:0070571
Parent terms: is a negative regulation of neuron projection development; is a negative regulation of response to stimulus; is a negative regulation of developmental process; is a regulation of neuron projection regeneration
Regulates: negatively regulates neuron projection regeneration
Child terms with annotated genes: negative regulation of axon regeneration (12)
Aspect: biological process
Evidence codes: IEA electronic annotation; ISS sequence or structural similarity

Genes annotated directly (1):
- THY1 (Thy-1 cell surface antigen): involved in, ISS; IEA; ISS (part of cerebral cortex neuron differentiation) PMID:22479590

Further genes annotated to more specific terms (12):
FIGNL2, KIAA0319, KREMEN1, RTN4R, RGMA, SPP1, PTPRS, RTN4RL1, INPP5F, RTCA, CERS2, EPHA4
